Gene list: protein tyrosine/serine/threonine phosphatase activity (GO:0008138)
Species: Danio rerio
Database: FishEnrichr library GO Molecular Function 2018
Set type: genes annotated to a Gene Ontology molecular function

Genes (14):
si:ch211-195b15, dusp8b, dusp8a, dusp29, dusp6, dusp10, dusp2, dusp12, dusp4, si:dkey-175m17, dusp5, dusp1, dusp7, dusp16
